Organism: Homo sapiens
Source: Harmonizome dataset Pathway Commons Protein-Protein Interactions
Set type: interacting protein
Association: protein-protein associations from low-throughput or high-throughput protein-protein interaction data
Measurement: association by data aggregation

Genes (341):
HNRNPA1L2, ANXA8L1, R3HDM1, CRTC2, CKS2, TEX15, CSNK1E, KLC2, MYBBP1A, BBS9, IQCB1, OTUD4, PRKACG, SORBS1, PCM1, RNPC3, SSBP1, SRRM1, CLASP2, MMS19, SIPA1L3, CDK16, SNRNP48, PHF5A, SKP1,
SAMD4B, HDAC5, PDLIM7, SUGP2, GDI2, PIK3C2A, IRS4, XPC, NSUN2, KIF1B, RBM14, MATR3, HNRNPUL1, TANC2, PPP1CA, PRPF3, ACTR3, CDKN1B, RAB11FIP1, GNB2, SF3B1, NAV1, CDC25C, LARS1, EDC3,
EIF4G2, PPP1R12A, CCNO, GNB1, RTKN, ERI2, BLTP3B, SF3A1, SORBS2, AMPD2, TARDBP, ANXA4, FYTTD1, LIMA1, DOCK11, CELF2, TYMP, SHROOM3, LMO7, CDC27, TBC1D5, STIP1, CABLES1, DYNLL2, TPD52L1,
SNRNP200, MARK2, TDRD7, VPS33B, NADK, HIRA, NARF, TMOD3, TCF20, DDX6, RBMS1, NOP10, TUBGCP3, SAMD4A, STK3, RB1CC1, PTPN14, RALY, EXO1, KIAA0930, FLII, BAD, CA2, YWHAZ, TSC2,
FOLR1, HMMR, XRCC5, CAPZA2, R3HDM2, HNRNPF, ADGRV1, CCNT1, ANAPC4, OGT, PTPN13, TAF15, HGS, PPIA, PUM1, SPTBN2, RICTOR, DENND4A, SH3RF3, USP54, IQGAP3, TMEM33, DENND1A, CCDC77, ANAPC7,
TENT4A, SPECC1, CDC23, BANF1, GAPVD1, TBC1D22A, CAMSAP3, HDAC4, HLTF, HNRNPU, ARAF, LAGE3, IDE, CTNNA1, XRCC6, TRIM32, NELFB, PPP2R2A, TRIM33, ARHGEF17, GNB4, CEP170, WEE1, KLHL40, BRAF,
ZMAT5, CDC42EP1, ARF4, PTBP2, RBM4, SHKBP1, SERPINB5, PI4KB, FAM110B, GARRE1, SPRR2B, MAP2K2, TJP1, ELAVL1, DIAPH3, MAST2, APC, FRG1, ANAPC1, GSK3B, MYH2, PTMA, EFTUD2, LARP1, CSNK1D,
TRIM21, CAMSAP2, MSH6, DDX5, YWHAH, AIMP2, HSPA1B, GNAI2, CLASP1, KSR1, NELFA, NF1, ESPL1, CAMKK1, AGAP3, YWHAB, TGFBR1, BAIAP2, MTREX, TMTC2, STAM, PLEC, RRP36, PKMYT1, TBC1D4,
CCDC6, DMTN, MARK1, SVIL, MAD1L1, ANXA8, ANAPC2, PARP8, TTC28, ZCCHC8, CTNNB1, GIGYF2, CSNK1A1, IQGAP1, SACK1B, GRIP1, USP8, CPS1, PPP2R5D, KLC4, CKS1B, ABLIM1, DENND4C, PLEKHA7, CDK1,
PPL, BAG3, CDK5, RAF1, SH3RF1, AXIN1, PTBP1, DYNC1H1, SETX, PAK4, TBC1D22B, RAPGEF6, IRS2, CDK18, PCMTD2, PHGDH, EZR, MAP2, CEP170B, MISP, HNRNPA1, WNK1, FOXO3, MTMR12, PPP2CB,
MAGOH, SCN3A, NCKAP1, UNC45A, ZFP36L2, PUF60, CORO1C, ARHGEF2, PLEKHA5, EPHA2, PGK1, CDKN1C, PPM1H, CROCC, KIF24, CCNA2, NCKIPSD, GRIA4, REEP4, HNRNPH1, ENKD1, H1-4, SH3PXD2A, HSPB1, SPRR2E,
TBC1D1, CYFIP2, EPB41L3, PKP2, MARK3, PPIH, HDAC7, CDC14A, VIPAS39, SNRNP40, RALGPS2, SKP2, SACK1H, YWHAG, KIF1C, GIPC1, AAR2, HSP90AA1, UBC, SUPT16H, TACC1, CCNB1, TP53BP2, SRGAP2, APP,
PDCD7, HSD17B4, YWHAQ, PALM2AKAP2, PTBP3, CYLD, RASAL2, CRTC3, MAP3K2, CCNB2, HERC1, NEXN, GAPDH, LRRFIP2, UPF1, SACS, CELF1, EIF4E2, RAB11FIP2, SF3B2, GIGYF1, KIAA1671, PKM, NOL8, LUZP1,
XIRP1, BACH1, BSG, CBL, MAP2K1, EIF4A1, PPFIA1, YWHAE, PPFIBP1, SPRR2A, PRPF8, PIMREG, PFKFB2, SACK1D, TRIM29, PHLDB2

Gene set: CDK17
cyclin-dependent kinase 17. The protein encoded by this gene belongs to the cdc2/cdkx subfamily of the ser/thr family of protein kinases. It has similarity to a rat protein that is thought to play a role in terminally differentiated neurons. Alternatively spliced transcript variants encoding different isoforms have been found. [provided by RefSeq, Jul 2010] (NCBI Entrez Gene Database, 5128)
Link: http://www.ncbi.nlm.nih.gov/gene/5128
